Organism: Homo sapiens
Source: Enrichr library Virus-Host PPI P-HIPSTer 2020
Set type: human proteins that interact, or are predicted to interact, with a virus or viral protein
Resource: http://phipster.org/

Genes (218):
CTTN, BRCA1, SORBS2, TERF2, PAX4, GAB1, NPM1, STAC2, ATM, RPL35, STX7, HERVK_113, DOT1L, ACTG1, IRS2, EZR, PCLO, DAAM1, SNRPD1, BAG6, CPSF6, MYC, HDAC2, PAX1, TNNI2,
VAV1, DLX3, STAT3, KMT2B, MYBL2, KPNA5, ERVK-6, KIR3DL1, ERVK-8, CD2AP, GIN1, PML, CSE1L, LCK, PRKX, HLA-DRA, ACTN1, MACF1, SYNJ1, MARCHF10, ANTXRL, PDE4D, ERVK-11, ARHGEF7, EP400,
NKX2-6, ESR1, CUL1, SNRPD2, SIRT1, ERVK-19, SORBS1, BCAR1, SNRPE, PFAS, CDK12, VCAM1, TLN1, LMTK3, HSPA5, PSMB5, OTX2, YWHAQ, NCK1, GAB4, TRBC2, VSX1, EVL, STAT1, MIXL1,
RIMBP3B, PCK1, HTT, ENAH, TRIB3, VDR, KIR3DS1, DNM1, ACTA1, PTPRR, HSPA4, ERVK-7, MIA2, YWHAE, SRPK2, CAND1, ERVK-25, F3, SH3YL1, RIMBP3, SNRPD3, CTNNB1, CRKL, SQSTM1, ATRX,
ELAVL1, EFS, HLA-B, GAB2, STK26, ASAP2, NCK2, TDRD5, HOXD8, ITCH, SRC, HDAC1, H2AC20, WASF1, MAP3K9, HCK, HLA-C, PSMD4, DOCK1, HLA-E, LILRB2, ASF1A, TRIM28, SCAND3, PPIA,
GAB3, LILRB1, ARHGEF11, KRT9, FYB1, MNMIP1, HSP90AA1, RAD23B, CCNT1, ARTN, UBC, FMNL1, H2AX, SHANK2, LIG4, HDAC3, GBX2, H2BC21, APP, SUMO2, MEX3C, TP53, ZIC5, PRRX1, WAS,
KPNA2, MSN, NCOR2, STMN4, ZNF526, EP300, RANBP2, ORC1, KRABD2, SPTBN1, CD8A, LCP2, PSMD1, FNBP4, BAG3, B2M, CDK2, TLN2, FOXB2, EGFR, MDM2, UBD, HGS, BRD4, PAX3,
UBASH3B, CDK9, GSK3B, YWHAZ, PSME3, FYN, LYN, CYLD, PSIP1, CRK, ARHGEF37, NEDD9, VARS1, NEK11, PAX6, ACTB, EIF2AK2, DYRK1B, ARRB2, GRB2, SH3GL2, PDCD6IP, STK3, PSTPIP1, TERF1,
DIAPH1, FN1, HSP90AB1, FASLG, CTNNBL1, ERVK-18, TADA2A, SEC23A, ITSN1, IRS4, ITGA4, CLIP2, USP51, CSNK2A1, ARHGEF4, LYZ, CUL3, ERVK-10

Set: Human immunodeficiency virus 1 integrase (gene: gag-pol)
